Multiple self-healing squamous epithelioma
Homo sapiens, Orphanet rare diseases and associated genes

Multiple self-healing squamous epithelioma (also known as Ferguson-Smith disease (FSD)) is a rare inherited skin cancer syndrome characterized by the development of multiple locally invasive skin tumors resembling keratoacanthomas of the face and limbs which usually heal spontaneously after several months leaving pitted scars.

Identifier: ORPHA:65748
Parent terms: is a Genetic skin tumor or hamartoma; is a Rare skin tumor or hamartoma

Associated genes (1):
- TGFBR1 (transforming growth factor beta receptor 1): disease-causing germline mutation(s) (loss of function), PMID:21358634
